Thyroid cell, Thyroid
Mus musculus, CellMarker 2.0

Papers: Single-cell patterning and axis characterization in the murine and human definitive endoderm. Cell research 2020 (PMID 33106598)
Tissue: Thyroid
Condition: normal

Marker genes (1):
- Nkx2-1 (NK2 homeobox 1): reported as Nkx2.1; experiment (PMID 33106598)
